axon extension (GO:0048675)
Caenorhabditis elegans, WormEnrichr library GO Biological Process 2018

Set type: genes annotated to a Gene Ontology biological process

Genes (16):
- lrk-1 (Leucine-rich repeat serine/threonine-protein kinase 1)
- ced-10 (Ras-related protein ced-10)
- pink-1 (Serine/threonine-protein kinase pink-1, mitochondrial)
- kal-1 (WAP-type 'four-disulfide core)
- unc-130 (Forkhead box protein unc-130)
- enu-3.6 (ENhancer of Uncoordination)
- dlk-1 (Mitogen-activated protein kinase kinase kinase dlk-1)
- rac-2 (Ras-related protein rac-2)
- enu-3.1 (ENhancer of Uncoordination)
- enu-3.5 (ENhancer of Uncoordination)
- klc-2 (Kinesin light chain)
- enu-3.4 (pseudo)
- enu-3.3 (ENhancer of Uncoordination)
- mig-2 (Ras-related C3 botulinum toxin substrate 1;Signal recognition particle protein)
- enu-3.2 (ENhancer of Uncoordination)
- dgn-1 (Dystroglycan 1)
